Organism: Homo sapiens
Source: Enrichr library Rummagene signatures
Set type: gene sets mined from supplementary tables of open-access papers
Resource: https://rummagene.com/

Labelled down (33):
SCGN, PSCA, DAZ1, SULT1C2, ATP4B, DAZ2, SCGB2A1, CCR3, MTMR1, SLC38A6, AKR1B10, ATP4A, COL4A6, LYZ, AKR1B15, ANXA10, DAZ4, DAZ3, SOSTDC1, TM4SF5, GKN1, REG1B, CA2, SST, RBSN,
MAL, TM4SF4, DAZL, REG1A, LTF, IL1R2, VSIG2, SCGB2A2

Set: PMC9871434-10120 2022 1360 MOESM3 ESM.xlsx-DEA Zang 2014 PMID 25500430-DOWN In GC N 29
Study: PMC9871434, PMID:25500430
